# GALACTOSIALIDOSIS

Organism: Homo sapiens
Source: DisGeNET, all sources
Class: Disease or Syndrome

Score 0.3 or more (1):
CTSA

Score 0.1 to 0.3 (1):
GLB1

Score below 0.1, mostly text-mined (10):
NEU1, ADA, AVP, EDN1, ELF3, GHRH, HPRT1, NT5C2, GAL, AARS2

UMLS: C0268233
